# Cianidanol

Organism: Homo sapiens
Source: DSigDB
Evidence: PubChem bioassay activity

Targets (5):
- EHMT2 (euchromatic histone lysine methyltransferase 2): Potency 28.1838 uM
- FEN1 (flap structure-specific endonuclease 1): Potency 4.7444 uM
- HSP90AA1 (heat shock protein 90 alpha family class A member 1)
- POLB (DNA polymerase beta): Potency 12.5893 uM
- POLH (DNA polymerase eta): Potency 28.1838 uM
